# glucose tolerance

Organism: Homo sapiens
Source: Harmonizome dataset GAD Gene-Disease Associations
Set type: disease
Association: gene-disease associations curated from genetic association studies
Measurement: genetic association by data aggregation from genome-wide association and other genetic association studies

disease cluster belonging to disease group metabolic (Genetic Association Database)

Genes (9):
HNF1A, INS, LIPC, ABCC8, CAPN10, KCNJ11, NEUROG3, NEUROD1, APOC3
